# 4-aminobutyrate degradation

Organism: Homo sapiens
Source: HumanCyc, ConsensusPathDB

Genes (2):
- ABAT (4-aminobutyrate aminotransferase)
- ALDH5A1 (aldehyde dehydrogenase 5 family member A1)
